# amyotrophic lateral sclerosis-parkinsonism/dementia complex 1

Organism: Xenopus laevis
Source: Alliance of Genome Resources disease annotations
Evidence codes: IEA electronic annotation

A neurodegenerative disease characterized by chronic, progressive amyotrophic lateral sclerosis and parkinsonism-dementia. Susceptibility to this disease is influenced by heterozygous mutation in TRPM7 on 15q21.2.

Associated genes (2):
- trpm7.L (transient receptor potential cation channel subfamily M member 7 L homeolog): implicated via orthology, IEA based on TRPM7 (Hsa)
- trpm7.S (transient receptor potential cation channel subfamily M member 7 S homeolog): implicated via orthology, IEA based on TRPM7 (Hsa)

Identifier: DOID:0111246
Synonyms: ALS-PDC; amyotrophic lateral sclerosis, Guam form; AMYOTROPHIC LATERAL SCLEROSIS-PARKINSONISM-DEMENTIA COMPLEX; amyotrophic lateral sclerosis, parkinsonism, dementia complex of Guam; Amyotrophic lateral sclerosis-parkinsonism-dementia of Guam syndrome; Guam disease
Parent terms: is a dementia; is a Parkinson's disease; is a amyotrophic lateral sclerosis
